microRNA set: GO0016485 protein processing
Species: Rattus norvegicus
Database: miEAA, miRWalk GO mature

microRNAs (2):
rno-miR-18a-5p rno-let-7a-5p
